# inositol biosynthetic process

Organism: Gallus gallus
Source: Gene Ontology annotations
Aspect: biological process
Evidence codes: IBA biological aspect of ancestor; IEA electronic annotation

The chemical reactions and pathways resulting in the formation of inositol, 1,2,3,4,5,6-cyclohexanehexol, a growth factor for animals and microorganisms.

Genes annotated directly (1):
- ISYNA1 (inositol-3-phosphate synthase 1): involved in, IEA; IBA

Identifier: GO:0006021
Synonyms: inositol anabolism; inositol biosynthesis; inositol formation; inositol synthesis; vitamin Bh biosynthesis; vitamin Bh biosynthetic process
Parent terms: is a inositol metabolic process; is a polyol biosynthetic process
